Organism: Homo sapiens
Source: ChEA3 tissue library, liver
Content: genes co-expressed with the factor in samples of this tissue

Co-expressed genes (300):
SCRIB, SACK1H, GMEB2, NDOR1, PCNX3, ARHGAP39, ATP13A1, HSF1, PLEC, E4F1, TSNARE1, NPLOC4, RANGAP1, SBF1, TRIM11, UPF1, ZNF384, CPSF1, RPL8, INTS1, SNAPC4, DAZAP1, BRF1, U2AF2, BOP1,
TSSK5P, GLI4, KLHL17, CNOT3, AP5Z1, ZNF282, PPP1R3F, EIF4G1, JADE2, TONSL, TRIM28, ZNF335, CACTIN, SETD1A, ATAD3B, KLC2, CRTC1, MAU2, SH3BP5L, ZNF213, PUF60, HMGXB3, LZTR1, ZNF696, PTPN23,
PPP1R37, MROH1, ZNF142, LETM1, CIZ1, ESS2, ANO8, TRAF7, FBF1, ZFTRAF1, GCN1, CHERP, CAPN15, LRRC14, ANAPC2, CAPN10, FZR1, DDX51, INPP5E, ZFP41, RAB35, DHX37, RECQL4, NCDN, SCAF1,
APC2, SLC52A2, NELFB, WDR55, SEC24C, PLOD3, RPAP1, CAD, BICRA, TAOK2, HCFC1, WDR4, UBA1, MED24, RNF44, BAG6, C19orf47, DDX23, CC2D1A, MAP3K10, FBXL6, EHMT2, NOC4L, ABCB8, GTPBP3,
SUPT5H, DVL1, PRRC2A, SLC12A9, LONP1, DHX16, TAF6, XRCC3, USP5, DDX49, RTEL1, USP19, MAN1B1, NACC1, TIGD5, ULK1, NCLN, ZSWIM4, GTF2IRD1, SLC4A2, MAF1, ZMIZ2, ATF6B, TBC1D10B, ASB16,
SETD1B, ATAD3A, GSK3A, DDX41, CEP170B, MYBBP1A, SYMPK, MYO19, CEP131, NCOR2, KIFC2, FBXL18, ATXN2L, MED22, DHX34, IPO13, PPP6R1, CCDC97, XAB2, RABL6, UCKL1, C8orf33, NCAPH2, ZNF598, IRAK1,
TRMT1, CSNK1D, DCTN1, ANKRD52, RNF40, CLCN7, HSD17B1, SIN3B, RPS6KA4, MINK1, MAML1, TBL3, JRK, RABEP2, DDX54, FLYWCH1, BRD9, KRABD3, HDAC10, SRRT, ADCK5, SNRNP200, RBM10, INTS11, EEF1D,
TSC2, FAM50A, DCAF15, PIGG, SIRT6, GIGYF1, LRSAM1, FXR2, NOC2L, AGAP3, DHX30, GAK, UBE2M, INPPL1, RFX1, TSSK6, PITPNM1, MROH6, PDXK, ZNF517, PLXNA1, EVI5L, VARS1, SNX8, ADCY6,
DNAJC5, RNF215, GATAD2A, TCOF1, RHPN1, ABCF1, ZSWIM9, STIP1, CTB-50L17.10, CCDC9, CXXC1, PES1, LEMD2, TRMT61A, NOL6, EPN1, PTBP1, UNC45A, PPP1R12C, KMT5C, SAMD4B, RAVER1, POLD1, PRKD2, BRPF1,
STK11IP, UNKL, SMPD4, FBXO41, DGKQ, NOP2, TBC1D9B, CPSF4, MPP3, ZMYND19, ZNF777, BRAT1, SLC26A11, ASB6, RNF25, RPTOR, MAP7D1, KDM5C, FASTK, STRN4, TRAF2, EDC4, PRPF6, C1orf159, PIP5K1C,
SCX, GGA1, PRRC2B, DVL2, ZNF219, FSCN2, ABCC10, TMEM120B, ELAC2, PPP1R13L, MARK2, MTA1, DGCR2, UBE2J2, FKBP8, PNPLA6, TMEM201, OTUD5, TMEM250, DUSP8P5, LAS1L, ZNF865, MED12, TEKTIP1, RUSC1,
ABCA2, PKD1, SPSB2, GGA3, ATRIP, GPAA1, PKN3, LLGL2, CDK16, CANT1, CCDC61, TNRC18, SHARPIN, RPL28, ARFGAP1, PACS2, FBXL19, DVL3, PPP1R26, PSME3, KHSRP, ANKS3, MICALL1, POLR2A, ZBTB7B

Transcription factor: ZNF707 (zinc finger protein 707)
